Organism: Mus musculus
Source: Gene Ontology annotations
Aspect: molecular function
Evidence codes: IDA direct assay; IEA electronic annotation; IGI genetic interaction; ISO sequence orthology; ISS sequence or structural similarity

Genes annotated directly (1):
- Igf1r: enables, IDA (has input ATP(4-); has output ADP(3-)) PMID:19302825; IDA (part of insulin-like growth factor receptor signaling pathway) PMID:32439763; IGI with Igf2 PMID:33567274; IGI with Igf2 (directly positively regulates protein tyrosine kinase activity) PMID:33567274; 3 more

GO term: insulin-like growth factor receptor activity
Combining with insulin-like growth factor receptor ligand and transmitting the signal across the plasma membrane to initiate a change in cell activity.
Identifier: GO:0005010
Synonyms: IGF receptor activity; IGF-activated receptor activity; insulin-like growth factor-activated receptor activity
Parent terms: is a transmembrane receptor protein tyrosine kinase activity
